# short double cone cell

Organism: Danio rerio
Source: Alliance of Genome Resources curated wild-type expression
Aspect: zebrafish anatomy

Retinal cone cell with a shorter outer segment that form pairs with the long double cone cell as part of the retinal cone mosaic pattern.   The short double cone cell is positioned immediately adjacent to the short single cone cell and is sensitive to green light.  The double cone cells have membrane projections at the level of the lobed nucleus.

Genes expressed here (12):
- gnat2 (G protein subunit alpha transducin 2): (Adult, RT-PCR) PMID:34613771
- six6b (SIX homeobox 6b): (Adult, RT-PCR) PMID:34613771
- rcvrn3 (recoverin 3): (Adult, immunohistochemistry) PMID:33385424
- syt5a (synaptotagmin Va): (Adult, RNA in situ) PMID:34468021
- six7 (SIX homeobox 7): (Adult, RT-PCR) PMID:34613771
- grm6b (glutamate metabotropic receptor 6b): (Adult, RNA in situ) PMID:39475940
- grm6a (glutamate metabotropic receptor 6a): (Adult, immunohistochemistry) PMID:39475940
- grk7b (G protein-coupled receptor kinase 7b): (Adult, immunohistochemistry) PMID:33385424
- arr3a (arrestin 3a, retinal (X-arrestin)): (Larval:Day 4, RNA-seq) PMID:39531499
- grk7a (G protein-coupled receptor kinase 7a): (Adult, immunohistochemistry) PMID:33385424
- samd7 (sterile alpha motif domain containing 7): (Larval:Day 4, RNA-seq) PMID:39531499
- grk1b (G protein-coupled receptor kinase 1 b): (Adult, immunohistochemistry) PMID:33385424

Identifier: ZFA:0005946
Synonyms: green-sensitive cone
Parent terms: is a retinal cone cell
